LINC01812
Homo sapiens, Enrichr library lncHUB lncRNA Co-Expression

Set type: genes whose expression correlates most with the named gene across public RNA-seq samples
Resource: https://amp.pharm.mssm.edu/lnchub/

Genes (100):
- NXNL2 (nucleoredoxin like 2)
- GLRA1 (glycine receptor alpha 1)
- ZNF709 (zinc finger protein 709)
- ALG1L2 (ALG1 chitobiosyldiphosphodolichol beta-mannosyltransferase like 2)
- CTXN1 (cortexin 1)
- CFAP47 (cilia and flagella associated protein 47)
- ZNF280B (zinc finger protein 280B)
- TBC1D7 (TBC1 domain family member 7)
- ZCCHC17 (zinc finger CCHC-type containing 17)
- DOK7 (docking protein 7)
- MEIS1 (Meis homeobox 1)
- FIBP (FGF1 intracellular binding protein)
- RHEB (Ras homolog, mTORC1 binding)
- KCNK15 (potassium two pore domain channel subfamily K member 15)
- KLHL14 (kelch like family member 14)
- OR52E5 (olfactory receptor family 52 subfamily E member 5)
- WT1 (WT1 transcription factor)
- CMTM6 (CKLF like MARVEL transmembrane domain containing 6)
- DNAH14 (dynein axonemal heavy chain 14)
- IER5L (immediate early response 5 like)
- GPR180 (G protein-coupled receptor 180)
- UBE2E3 (ubiquitin conjugating enzyme E2 E3)
- ISYNA1 (inositol-3-phosphate synthase 1)
- TMPRSS3 (transmembrane serine protease 3)
- TXNDC8 (thioredoxin domain containing 8)
- PRR7 (proline rich 7, synaptic)
- ERCC1 (ERCC excision repair 1, endonuclease non-catalytic subunit)
- OR2B2 (olfactory receptor family 2 subfamily B member 2)
- WFDC8 (WAP four-disulfide core domain 8)
- PRAME (PRAME nuclear receptor transcriptional regulator)
- AGBL5 (AGBL carboxypeptidase 5)
- GPR39 (G protein-coupled receptor 39)
- PURB (purine rich element binding protein B)
- ZNF503 (zinc finger protein 503)
- RPGR (retinitis pigmentosa GTPase regulator)
- MAGEC2 (MAGE family member C2)
- HOXD3 (homeobox D3)
- SERPINE2 (serpin family E member 2)
- CNIH3 (cornichon family AMPA receptor auxiliary protein 3)
- DSPP (dentin sialophosphoprotein)
- RESF1 (retroelement silencing factor 1)
- ZNF257 (zinc finger protein 257)
- MUC16 (mucin 16, cell surface associated)
- CHST6 (carbohydrate sulfotransferase 6)
- SPATA12 (spermatogenesis associated 12)
- HOXD1 (homeobox D1)
- OST4 (oligosaccharyltransferase complex subunit 4, non-catalytic)
- RIBC2 (RIB43A domain with coiled-coils 2)
- C5orf34 (chromosome 5 open reading frame 34)
- MOK (MOK protein kinase)
- BLACAT1 (BLACAT1 overlapping LEMD1 locus)
- SRPX (sushi repeat containing protein X-linked)
- FARP2 (FERM, ARH/RhoGEF and pleckstrin domain protein 2)
- FZD3 (frizzled class receptor 3)
- SOX17 (SRY-box transcription factor 17)
- DCBLD2 (discoidin, CUB and LCCL domain containing 2)
- LEMD1 (LEM domain containing 1)
- RCN2 (reticulocalbin 2)
- CDKN2A (cyclin dependent kinase inhibitor 2A)
- CMTM7 (CKLF like MARVEL transmembrane domain containing 7)
- HOXD4 (homeobox D4)
- LRGUK (leucine rich repeats and guanylate kinase domain containing)
- FANCB (FA complementation group B)
- NDST4 (N-deacetylase and N-sulfotransferase 4)
- OR8D2 (olfactory receptor family 8 subfamily D member 2)
- ANKRD61 (ankyrin repeat domain 61)
- LOXL3 (lysyl oxidase like 3)
- OR52E6 (olfactory receptor family 52 subfamily E member 6)
- SPANXN4 (SPANX family member N4)
- MYEF2 (myelin expression factor 2)
- TMEM201 (transmembrane protein 201)
- SLC24A5 (solute carrier family 24 member 5)
- LYPD1 (LY6/PLAUR domain containing 1)
- SPRY3 (sprouty RTK signaling antagonist 3)
- TRIM51 (tripartite motif-containing 51)
- EXD1 (exonuclease 3'-5' domain containing 1)
- AKAP19 (A-kinase anchoring protein 19)
- PACRGL (parkin coregulated like)
- WFDC2 (WAP four-disulfide core domain 2)
- BOLL (boule RNA binding protein)
- PKHD1L1 (PKHD1 like 1)
- FKBP1A (FKBP prolyl isomerase 1A)
- DOK5 (docking protein 5)
- MLF1 (myeloid leukemia factor 1)
- ELK1 (ETS transcription factor ELK1)
- PIGF (phosphatidylinositol glycan anchor biosynthesis class F)
- SSBP4 (single stranded DNA binding protein 4)
- CDK16 (cyclin dependent kinase 16)
- ARL14EPL (ARF like GTPase 14 effector protein like)
- OR10D3 (olfactory receptor family 10 subfamily D member 3)
- E2F6 (E2F transcription factor 6)
- OR8G1 (olfactory receptor family 8 subfamily G member 1)
- SLC20A1 (solute carrier family 20 member 1)
- HOXB4 (homeobox B4)
- SOX5 (SRY-box transcription factor 5)
- ADAM32 (ADAM metallopeptidase domain 32)
- SOX12 (SRY-box transcription factor 12)
- AP1S2 (adaptor related protein complex 1 subunit sigma 2)
- SFT2D2 (SFT2 domain containing 2)
- GJA9 (gap junction protein alpha 9)
